Organism: Caenorhabditis elegans
Source: Alliance of Genome Resources disease annotations
Evidence codes: IEA electronic annotation

Associated genes (1):
- rpap-3 (RNA polymerase II-associated protein 3): implicated via orthology, IEA based on SPAG1 (Hsa)

Disease: primary ciliary dyskinesia 28
A primary ciliary dyskinesia that is characterized by autosomal recessive inheritance with outer and inner dynein arm defect, recurrent upper and lower airway disease, bronchiectasis, and decreased fertility and has material basis in homozygous or compound heterozygous mutation in the SPAG1 gene on chromosome 8q22.
Identifier: DOID:0110607
Synonyms: CILD28; primary ciliary dyskinesia 28 with or without situs inversus; SPAG1-RELATED DISORDERS
Parent terms: is a primary ciliary dyskinesia
